EFM19-breast
Homo sapiens, Enrichr library Achilles fitness

Set type: genes whose shRNA knockdown changes the fitness of a cancer cell line more than in other lines
Resource: http://www.broadinstitute.org/achilles

Fitness increased (187):
CYP1A2, UMODL1, CBFB, LPAR3, FZD3, ANAPC16, BAZ1A, NFKBIB, ATXN7, FBXL20, EED, ROBO3, PRSS30P, OR56B1, CDK19, FOXS1, WDR18, CBS, ACSL3, ARSF, TPK1, MED16, CDC42, ZNF222, SLC25A13,
UBE2D3, RARS2, MYL12A, FCER1A, RNASE8, AIPL1, IL25, TRIM34, ZNF573, SLC25A33, CALML5, GNS, EML2, EDN1, EPC1, PCDHGA5, TXNDC5, NTRK3, SERPING1, SLC10A6, PRDX1, MBL2, KLK15, YME1L1, RHOA,
IL16, EXOSC4, PAPPA, ANAPC2, APBB3, JADE2, BLOC1S5-TXNDC5, FBXO3, ATP1B1, TCEA1, RBM5, RAC3, CPN1, CPA4, LMO1, OR5M1, ADCYAP1R1, SPR, NR5A1, WEE1, SBK1, EAF2, TPM2, MS4A6E, COG2,
TIAM1, ADARB2, RGS9, PDE4DIP, DBH, CHRNA1, KAT7, TFG, RAB11FIP3, PHOX2A, PARP6, YWHAB, TRPM3, PRDX6, MOCS3, ZNF462, PIGK, CYP11A1, IDH2, PNPLA6, SLC31A1, SCN1B, GAB1, HMSD, ATP11A,
STAT5A, ARID1A, CBLB, AK3, TRHR, ITGB3BP, CTNNB1, ADAM17, RAB35, MYH9, KRT17, CD36, TULP3, KCNE1, ZNF35, QRFPR, PIM1, SLC10A4, UBE3A, MNX1, CCAR2, IL4, DLG4, SCAF11, TAF2,
MBOAT7, TAS2R42, PLXNA4, DSG1, TAF3, GRK5, CYB561, TAF10, ABCB11, TSC1, WNT4, RRAGA, CACNA2D4, GUCA1A, GGH, FER, XYLT2, ABCB5, HERC1, TRIM6-TRIM34, ROCK2, HDAC7, ART5, CHRNB1, ADAM29,
PCYOX1, SYCP2L, GATA6, CDX4, PLXNB2, HLX, TEAD3, DNAJC10, MARCO, ZNF835, CD151, ARHGAP26, ATCAY, PTEN, MYL12B, PLXNA3, AIF1L, PDE7B, GPM6B, IKZF2, WFDC10B, RP1, SLC37A1, OPN5, IRF6,
POLR3G, STX6, CLDN18, AKNA, KCNK10, GNA13, CTSC, CEPT1, HSDL2, ATP6V1C2, FURIN, DMAC2L

Fitness decreased (242):
NUP205, RBM22, MAX, PSMC2, FOXA1, GATAD2A, RRAGC, PRPF38B, SLC39A13, ZC3H18, ACTB, MAP3K8, SUMO2, PRKD3, CWC22, LHX5, CIC, OGFOD2, ITGAV, H4C14, TARDBP, PRPF8, RBM26, ARCN1, ATP5PD,
ADSL, SRP19, PAFAH1B1, CDK2, SNRPB2, CHEK2P2, ARHGAP20, DHX16, ZRANB2, PSMC5, EIF5AL1, RBBP4, FOXA3, NDUFB9, CCR7, EIF3J, UBE2L3, POLR2D, OSTM1, ANKRD17, PPFIBP1, LBX1, IMMP1L, MLC1, HSPA8,
HOXD11, LRRK2, PDPK1, CLSTN2, RPS6, TRIML1, LSM3, IDE, SLC16A5, ATF4, NUP98, SYT9, MTOR, CGB3, NAA38, CENPA, CLTA, TLE3, POM121, ELAC2, SIN3A, KAT2A, CKAP5, TOMM40, AMDHD2,
CGB8, ASH2L, HUWE1, RNF149, MRPL12, POM121C, THAP12, UBR2, UBE2H, SLC30A9, H3C1, BAG6, ADGRL2, USP7, SMAD4, H4C15, URI1, DNAJC7, FOXK2, AKT2, EIF2B3, SRSF7, AKT1, CHRM4, ITGA4,
PLRG1, TBC1D9B, DHX9, HNRNPM, NAA15, GTSE1, SMARCB1, EP300, UBR5, IRF2BP1, CHRNB2, LOC729739, UBC, RAB22A, HNRNPA1, POLR2C, ZNF497, CLNS1A, RICTOR, GPN3, RANBP2, ITGAM, PMPCB, SF3B1, NEDD8,
CTNNBL1, FOXK1, TPST2, CSNK1A1, CLDN14, PDE1A, NDUFA10, NUTF2, CGB2, CACNA2D2, CDK4, SGCB, IL1R1, SRRT, TXNL4A, USP40, LCN15, EIF2B4, GPR19, L3MBTL4, CYBRD1, PPP2CA, RBBP6, BAAT, SMC1A,
OPN1MW2, PSMC4, PCDHGA10, SPDEF, MYBL2, COPS5, HOXA10, PRPF38A, CGB1, KLF10, TLR6, PLA2G2A, GRK7, DARS1, CCT5, AHCYL1, NPHP4, EIF5A, HRK, SNRPD1, ADSS2, SRSF3, MAP3K11, FBXW11, SOX6,
ITGA2B, RHEB, UQCRQ, WNK1, AHCY, UBA1, NUP93, METAP2, CYP2W1, LSM6, NSMCE1, HOXA6, PSMD12, CGB7, TPCN2, RNASET2, PRPF31, KMT2C, SSRP1, SEC13, FNTA, PIK3CA, POLR2F, ERBIN, RPS6KL1,
MTHFD1, TRIP12, PPIE, HNRNPA1P10, MAP3K7, OPN1MW, ARL2-SNX15, BBS1, ZIK1, DHPS, ZNF148, TGM5, CAPZB, RAP2C, CCNA2, MAP3K4, SLC10A5, KDM1A, BCL2L1, DNM1L, ZIC5, RPAP1, NDUFA9, PDCL3, HNRNPA1L2,
ZMIZ1, SDS, EIF3F, OLIG3, LOC390705, PHF5A, GRIK3, SRSF2, CGB5, PER2, POLR2A, HCCS, PAICS, DDX46, ARNT, SRRM1, SSB
